# oxidoreductase activity, acting on single donors with incorporation of molecular oxygen, incorporation of two atoms of oxygen

Organism: Candida dubliniensis CD36
Source: Gene Ontology annotations
Aspect: molecular function
Evidence codes: IEA electronic annotation

Catalysis of an oxidation-reduction (redox) reaction in which hydrogen or electrons are transferred from one donor, and two oxygen atoms is incorporated into a donor.

Genes annotated directly (3):
- CD36_21520 (uncharacterized protein): enables, IEA
- CDG1 (Cdg1p): enables, IEA
- HQD2 (uncharacterized protein): enables, IEA

Further genes annotated to more specific terms (2):
- CD36_10410 (acireductone dioxygenase (Ni2+-requiring))
- CD36_20740 (uncharacterized protein)

Identifier: GO:0016702
Parent terms: is a oxidoreductase activity, acting on single donors with incorporation of molecular oxygen; is a dioxygenase activity
Child terms with annotated genes: 4-hydroxyphenylpyruvate dioxygenase activity (1); acireductone dioxygenase [iron(II)-requiring] activity (1); catechol 1,2-dioxygenase activity (2)
